Organism: Homo sapiens
Source: Enrichr library GeDiPNet 2023
Set type: genes associated with a disease
Resource: http://gedipnet.bicnirrh.res.in/

Genes (248):
CFL2, DINOL, LINC01681, CAV2, MAPT, IGF1R, LINC02269, ASAH1, PPFIA4, HSF2, NEURL1, CYTH1, THRB, KCNA5, MYH6, GATA4, CUL4A, FRMD4B, OPN1SW, AKAP6, PHLDB2, XPO7, PANCR, MYOZ1, DTNA,
VWF, CDK6, NUCKS1, CASZ1, REEP1, KCNE5, FBXO32, KIF3C, TNFSF12-TNFSF13, MIR6500, PHLDA1, NOS3, LRMDA, TAB2, AGPAT2, REEP3, FAF1, SYNE2, PITX2, SLC25A4, KCNE1, MYO18B, LRRC10, SSPN, PAK2,
GCOM1, BSCL2, NEBL, SCN1B, PLCXD2, KCNQ1, RBM20, KCNJ2, LINC01426, KCNE2, AGBL4, CEP68, POLK, SMAD3, HBEGF, KCNN3, PLCG1, LMNA, SNRNP27, ARMH3, SIRT1, XXYLT1, SEMA5B, ESR2, NPPA,
ATP2B1, HCN4, PPP2R3A, SUN1, SLC39A8, NAV2, POLG, CCDC92, ZNF462, IRF2BPL, SCN5A, CAMK2D, SLC9B1, ALPK1, GTF2I, GYPC, CACNA2D1, USP3, MYOCD, LINC00964, AOPEP, GJA5, CLCN6, XK, TWNK,
SNTA1, RPL3L, PSMB7, MYO1C, GOSR2, GOPC, ATXN1, NPPB, GCKR, GNB4, MYH7, PRRX1, NKX2-6, ZFHX3, CEP85L, ABHD17C, UBE4B, C1orf185, KCNJ5, WNT8A, FADS1, MIR30B, NR3C1, ACE, GRHL1,
DNAH10, FOS, PKD2L2, TNFSF12, ABCC9, SLIT3, HAND2, USP34, SGCA, BEST3, PRKAG2, FTO, POLG2, LINC00477, DNAH10OS, MYL4, SLC25A26, MBD5, DCBLD1, LINC01629, SLC30A3, PKP2, XPO1, CDKN2B-AS1, BAZ1B,
TNNI3K, NACA, SORL1, NUP155, SOX15, ITPK1, LINC02245, CELSR2, DGKB, ARHGAP10, SPATS2L, SH3PXD2A, GMCL1, MYPN, LRIG1, PPARG, FGF5, CDKN1A, CAND2, GATA5, SCN4B, PEX26, LHX3, COG5, TCF7L2,
CASQ2, FADS2, FBRSL1, SCMH1, ZCCHC8, CERT1, WIPF1, ZPR1, TEX41, MAML3, RRM2B, WDR1, KCNJ8, SLC35F1, CAVIN1, MYZAP, CALU, TUBA8, SOX5, DPF3, KCNN2, LINC01142, KCND3, RPS2, TMEM43,
LINC02576, IL6R, ZPBP2, SCN10A, MIR1-1HG, SYNPO2L, TTN-AS1, PLN, KDM1B, TBX5, HERC1, CACNA1C, SLC27A6, NKX2-5, SELE, MTHFR, CYP2C19, TTN, DES, EDN1, MYOT, LIPC-AS1, SUGP1, MEX3C, ANXA4,
PTK2, HIP1R, CGA, EPHA3, ARNT2, GATA6, KCNH2, HSPG2, ALDH1A2, CACNB2, SCN2B, HTR4, WNT3, SCN3B, LIPC, SIK3, SMAD7, ANK2, CAV1, UST, CRAMP1, CREB5, ERBB4

Gene list: Atrial Fibrillation
